# positive regulation of nitric-oxide synthase biosynthetic process (GO:0051770)

Organism: Mus musculus
Source: miEAA, GO Annotations indirect mature

microRNAs (43):
- mmu-let-7e-5p
- mmu-miR-122-5p
- mmu-miR-124-3p
- mmu-miR-125a-5p
- mmu-miR-136-5p
- mmu-miR-146a-5p
- mmu-miR-149-5p
- mmu-miR-182-5p
- mmu-miR-1931
- mmu-miR-1a-3p
- mmu-miR-1b-5p
- mmu-miR-203-3p
- mmu-miR-205-5p
- mmu-miR-206-3p
- mmu-miR-21a-5p
- mmu-miR-25-3p
- mmu-miR-26a-5p
- mmu-miR-27a-3p
- mmu-miR-3087-3p
- mmu-miR-3097-5p
- mmu-miR-32-5p
- mmu-miR-33-5p
- mmu-miR-335-3p
- mmu-miR-3470a
- mmu-miR-363-3p
- mmu-miR-367-3p
- mmu-miR-375-3p
- mmu-miR-3967
- mmu-miR-425-5p
- mmu-miR-466b-3p
- mmu-miR-466c-3p
- mmu-miR-466f-3p
- mmu-miR-466l-3p
- mmu-miR-466m-3p
- mmu-miR-466o-3p
- mmu-miR-466p-3p
- mmu-miR-487b-3p
- mmu-miR-679-3p
- mmu-miR-690
- mmu-miR-758-3p
- mmu-miR-7b-5p
- mmu-miR-92a-3p
- mmu-miR-92b-3p
